Compound: DNDI1417995
Species: Homo sapiens
Database: DGIdb

Targets (4):
- GLP1R (glucagon like peptide 1 receptor): DTC
- HSP90AA1 (heat shock protein 90 alpha family class A member 1): DTC
- HTT (huntingtin): DTC
- IDH1 (isocitrate dehydrogenase (NADP(+)) 1): DTC
